E2f1 (E2F transcription factor 1)
Drosophila melanogaster, TFLink, small-scale evidence

Targets (3):
- hid (head involution defective): electrophoretic mobility shift assay [REDfly]; PMID 20965965, 19100727
- PCNA (Proliferating cell nuclear antigen): electrophoretic mobility shift assay [REDfly]; PMID 7559650, 20965965
- PolA1 (DNA polymerase alpha subunit 1): electrophoretic mobility shift assay [REDfly]; PMID 8114698, 20965965
